TSLP PATHWAY
Homo sapiens, PTMsigDB

Category: NetPath pathway sites

Proteins with sites that go up (88):
- PTPN11 (protein tyrosine phosphatase non-receptor type 11): Y542 up
- CDV3 (CDV3 homolog): Y190 up
- P0DP23: Y100 up
- Q5T035: Y67 up
- CIC (capicua transcriptional repressor): S496 up
- MAPK10 (mitogen-activated protein kinase 10): T221 up; Y223 up
- SERBP1 (SERPINE1 mRNA binding protein 1): S391 up; T388 up; Y207 up
- FOXO3 (forkhead box O3): T32 up
- FYN (FYN proto-oncogene, Src family tyrosine kinase): Y420 up
- MAPK1 (mitogen-activated protein kinase 1): T185 up; Y187 up
- BTK (Bruton tyrosine kinase): Y551 up
- EIF4EBP1 (eukaryotic translation initiation factor 4E binding protein 1): T70 up
- PABPC1 (poly(A) binding protein cytoplasmic 1): Y382 up
- MAPK3 (mitogen-activated protein kinase 3): T202 up; T207 up; Y204 up
- PSPC1 (paraspeckle component 1): S409 up
- STAT5A (signal transducer and activator of transcription 5A): Y694 up
- WIPF1 (WAS/WASL interacting protein family member 1): S350 up
- JAK1 (Janus kinase 1): Y1034 up; Y1035 up
- MPRIP (myosin phosphatase Rho interacting protein): Y267 up
- STAT4 (signal transducer and activator of transcription 4): Y693 up
- HSP90AA1 (heat shock protein 90 alpha family class A member 1): Y726 up
- LYN (LYN proto-oncogene, Src family tyrosine kinase): Y397 up
- WDR33 (WD repeat domain 33): S1217 up; S1218 up; S1219 up
- LCK (LCK proto-oncogene, Src family tyrosine kinase): Y394 up
- ITGB3 (integrin subunit beta 3): Y773 up
- KDM3B (lysine demethylase 3B): S798 up
- ETV3 (ETS variant transcription factor 3): S133 up; S139 up
- SHC1 (SHC adaptor protein 1): Y428 up
- ATF7 (activating transcription factor 7): T42 up; T51 up; T53 up
- JAK2 (Janus kinase 2): Y1007 up; Y1008 up; Y570 up
- STAT3 (signal transducer and activator of transcription 3): S727 up; Y705 up
- PTPN6 (protein tyrosine phosphatase non-receptor type 6): Y536 up
- FES (FES proto-oncogene, tyrosine kinase): Y713 up
- PUM1 (pumilio RNA binding family member 1): S209 up
- ATF2 (activating transcription factor 2): S62 up; T69 up; T71 up
- CAMSAP1 (calmodulin regulated spectrin associated protein 1): S1080 up
- TEX2 (testis expressed 2): S266 up; T269 up
- PUF60 (poly(U) binding splicing factor 60): T314 up
- ARHGAP21 (Rho GTPase activating protein 21): S924 up
- HCK (HCK proto-oncogene, Src family tyrosine kinase): T412 up; Y411 up
- PPP1R11 (protein phosphatase 1 regulatory inhibitor subunit 11): Y64 up
- INPPL1 (inositol polyphosphate phosphatase like 1): Y986 up
- STAT1 (signal transducer and activator of transcription 1): Y701 up
- TLN1 (talin 1): Y436 up
- PIK3CA (phosphatidylinositol-4,5-bisphosphate 3-kinase catalytic subunit alpha): Y246 up
- PDLIM5 (PDZ and LIM domain 5): Y251 up
- RPL4 (ribosomal protein L4): Y264 up
- DAPP1 (dual adaptor of phosphotyrosine and 3-phosphoinositides 1): Y139 up
- UBE2O (ubiquitin conjugating enzyme E2 O): S839 up; T838 up
- TEC (tec protein tyrosine kinase): Y519 up
- NCOA3 (nuclear receptor coactivator 3): S857 up
- HCFC1 (host cell factor C1): S597 up; S598 up
- YES1 (YES proto-oncogene 1, Src family tyrosine kinase): Y426 up
- MED24 (mediator complex subunit 24): S862 up
- TAGLN2 (transgelin 2): Y192 up
- BRD4 (bromodomain containing 4): S1117 up
- MAPK12 (mitogen-activated protein kinase 12): Y185 up
- CTNND1 (catenin delta 1): S268 up; Y96 up
- ADD1 (adducin 1): T16 up
- MAPK9 (mitogen-activated protein kinase 9): T183 up; Y185 up
- MAPK8 (mitogen-activated protein kinase 8): T183 up; Y185 up
- SRSF11 (serine and arginine rich splicing factor 11): S207 up
- MAP2K2 (mitogen-activated protein kinase kinase 2): S226 up
- RPS20 (ribosomal protein S20): T6 up
- SKAP2 (src kinase associated phosphoprotein 2): Y261 up
- SRC (SRC proto-oncogene, non-receptor tyrosine kinase): Y419 up
- THOC5 (THO complex subunit 5): T328 up
- STMN1 (stathmin 1): S16 up; S25 up
- SRRM2 (serine/arginine repetitive matrix 2): S2272 up
- LDLRAP1 (low density lipoprotein receptor adaptor protein 1): S14 up
- NAV1 (neuron navigator 1): S1000 up
- GPSM3 (G protein signaling modulator 3): Y108 up
- LMNA (lamin A/C): S22 up; T19 up
- MADD (MAP kinase activating death domain): S1239 up
- JUNB (JunB proto-oncogene, AP-1 transcription factor subunit): T102 up; T104 up
- FAM120A (family with sequence similarity 120 member A): Y418 up
- STAT5B (signal transducer and activator of transcription 5B): Y699 up
- LCP1 (lymphocyte cytosolic protein 1): S5 up; S7 up; Y28 up
- STAT6 (signal transducer and activator of transcription 6): Y641 up
- RPL7 (ribosomal protein L7): Y195 up
- MAPK14 (mitogen-activated protein kinase 14): T180 up; Y182 up
- RPS6 (ribosomal protein S6): S235 up; S236 up
- IRF2BPL (interferon regulatory factor 2 binding protein like): S69 up
- SEMA4B (semaphorin 4B): S830 up
- CAD (carbamoyl-phosphate synthetase 2, aspartate transcarbamylase, and dihydroorotase): S1859 up
- MAP2K1 (mitogen-activated protein kinase kinase 1): S218 up; S222 up
- NUP153 (nucleoporin 153): S338 up
- PLEC (plectin): Y4155 up

Proteins with sites that go down (35):
- PPP1R12C (protein phosphatase 1 regulatory subunit 12C): T560 down
- EEF2 (eukaryotic translation elongation factor 2): Y443 down
- PI4K2A (phosphatidylinositol 4-kinase type 2 alpha): S47 down
- LPP (LIM domain containing preferred translocation partner in lipoma): S35 down
- PPFIA1 (PPFI scaffold protein A1): S1171 down
- PCNP (PEST proteolytic signal containing nuclear protein): S147 down
- SPRED1 (sprouty related EVH1 domain containing 1): S238 down
- SUB1 (SUB1 regulator of transcription): S15 down; S17 down; S19 down
- SF3B2 (splicing factor 3b subunit 2): S431 down; S435 down; S436 down
- DOCK10 (dedicator of cytokinesis 10): S1292 down
- PHF14 (PHD finger protein 14): S290 down; T287 down
- APPL1 (adaptor protein, phosphotyrosine interacting with PH domain and leucine zipper 1): S401 down
- SPTAN1 (spectrin alpha, non-erythrocytic 1): S1029 down; S1031 down
- PDS5A (PDS5 cohesin associated factor A): S1206 down
- DAG1 (dystroglycan 1): T790 down
- RBM39 (RNA binding motif protein 39): S117 down
- PICALM (phosphatidylinositol binding clathrin assembly protein): S16 down
- PAG1 (phosphoprotein membrane anchor with glycosphingolipid microdomains 1): Y317 down
- EDC4 (enhancer of mRNA decapping 4): T727 down
- SNAPIN (SNAP associated protein): T14 down
- PLEK (pleckstrin): S117 down; T123 down
- PRKCA (protein kinase C alpha): S10 down; S13 down; S226 down
- PPP1R12B (protein phosphatase 1 regulatory subunit 12B): T646 down; T650 down
- AGFG1 (ArfGAP with FG repeats 1): S179 down; S181 down
- EIF2S2 (eukaryotic translation initiation factor 2 subunit beta): S13 down; S2 down
- SEL1L3 (SEL1L family member 3): Y447 down; Y448 down
- SOS1 (SOS Ras/Rac guanine nucleotide exchange factor 1): S1078 down; S1082 down
- DLG1 (discs large MAGUK scaffold protein 1): S575 down
- NEDD4L (NEDD4 like E3 ubiquitin protein ligase): S446 down; S448 down; S449 down; T302 down
- TFEB (transcription factor EB): S109 down; S114 down; S122 down
- ADD2 (adducin 2): S701 down
- TNPO3 (transportin 3): T891 down
- CSNK1D (casein kinase 1 delta): S356 down
- SCRIB (scribble planar cell polarity protein): S1508 down
- MICALL1 (MICAL like 1): S484 down; S486 down

Proteins with sites that go both ways (3):
- ADD3 (adducin 3): S17 up; S679 down
- AKT1 (AKT serine/threonine kinase 1): S126 down; S473 up; T308 up
- GATAD2B (GATA zinc finger domain containing 2B): S334 down; S338 up
